Gene set: 15220918-TableS1a
Species: Homo sapiens
Database: Harmonizome dataset GeneSigDB Published Gene Signatures
Study: PMID:15220918
Link: http://genesigdb.org/genesigdb/signaturedetail.jsp?signatureId=15220918-TableS1a
Set type: PubMedID
Association: gene-PubMedID associations by PubMedID of publication reporting gene signature
Measurement: association by data aggregation

Genes (1204):
A2M, AAK1, AAMDC, ABHD2, ABHD5, ABHD6, ABL2, ABLIM3, ABTB2, ACKR3, ACOT8, ACOT9, ACP2, ACTB, ACTN1, ACVR2A, ADA, ADAM10, ADAM12, ADAM19, ADAM22, ADD1, ADD3, ADGB, ADGRB2,
ADGRE5, ADGRF5, ADGRG6, ADGRL4, ADORA2B, ADRA1A, AFF1, AK4, AKAP12, AKAP13, AKR1B1, ALDH1L1, ALDH3A1, ALDH3B2, ALOX5AP, ALOXE3, AMBP, ANGPT2, ANGPTL2, ANK3, ANKMY1, ANKS1B, ANXA5, ANXA6, ANXA8,
ANXA9, AP1M2, AP2A2, AP2B1, AP2M1, AP2S1, AP3M2, AP5Z1, API5, APLP2, APOB, APOL2, APOL3, APOLD1, APOM, APP, AQP3, AQP8, ARAP3, ARHGAP17, ARHGAP25, ARHGAP28, ARHGAP29, ARHGAP32, ARHGAP6,
ARHGDIA, ARHGDIB, ARHGEF15, ARHGEF3, ARHGEF6, ARHGEF7, ARIH1, ARL4C, ARMCX3, ARMCX5, ARMCX6, ARPC1B, ARRB1, ART1, ASAP3, ASPA, ATP10B, ATP2B2, ATP4A, ATP5F1E, ATP6V0A1, ATP6V0E1, AVPI1, AZGP1, B3GAT3,
B3GNT4, B4GALT5, BACE2, BAZ1B, BBLN, BBOX1, BCCIP, BDH1, BEX3, BGN, BID, BIN1, BMERB1, BMPR1A, BNIP2, BOLA2, BSPRY, BTBD1, BTN1A1, BTN3A3, BTRC, BUB3, C11orf24, C14orf93, C1orf116,
C1orf54, C1QA, C1QB, C6orf62, CA1, CA12, CA2, CACNG3, CALD1, CALHM2, CALM1, CAMKK2, CAMLG, CAP1, CAPNS1, CAPZB, CARD8, CASP10, CAVIN1, CAVIN2, CAVIN3, CBLB, CBX3, CCDC85B, CCDC88A,
CCDC92, CCL15, CCL21, CCL5, CCL8, CCND1, CCNO, CCR5, CCT5, CD151, CD200, CD248, CD34, CD36, CD47, CD63, CD81, CD93, CD99, CDC25B, CDC42, CDC42BPA, CDH1, CDH5, CDIPT,
CDK4, CDR2L, CDS1, CDS2, CELF1, CELSR1, CELSR2, CEMIP, CEMIP2, CEP350, CETP, CFAP410, CFAP69, CFHR1, CFL1, CHKA, CHST12, CHST15, CHSY1, CIB1, CISD1, CKLF-CMTM1, CKMT1A, CLCA2, CLCA4,
CLDN5, CLIC1, CLIP1, CLIP2, CLTA, CLTB, CLTC, CNDP2, CNNM2, CNNM4, CNOT7, CNPY3, COL15A1, COL18A1, COL4A1, COL4A2, COL5A1, COL5A3, COL6A1, COL6A2, COL6A3, COLGALT1, COPS8, COQ8A, CORO2A,
COTL1, CPA4, CPB1, CPN1, CREB3, CREM, CRIM1, CRIP2, CRKL, CRNN, CRYBG2, CSGALNACT1, CSH2, CSNK1G1, CST3, CTAGE8, CTBP2, CTC-338M12.4, CTR9, CUEDC2, CWF19L1, CWH43, CXCL10, CXCR4, CYB5R2,
CYB5R3, CYBA, CYCSP33, CYP2C18, CYP2E1, CYP3A4, CYP3A43, CYP46A1, CYP4F12, CYRIA, DAB1, DAB2, DAPK2, DAPL1, DBN1, DCAF4, DCAF7, DCHS1, DCTPP1, DDR1, DEFB1, DENND2A, DENND5A, DEPP1, DERL2,
DGKD, DGKZ, DHCR24, DIAPH2, DLC1, DLGAP2, DLX6, DNAH9, DNAJA1, DOCK3, DOCK4, DOCK6, DOP1B, DPH5, DPM2, DPY19L1, DPYSL2, DPYSL3, DRAM1, DRC4, DSC3, DSP, DTNA, DTYMK, DUOX1,
DUSP6, DYSF, DZIP3, E2F3, ECE1, EDNRA, EFCAB13, EFCAB14, EFNA3, EFS, EGFL7, EGFR, EGLN2, EHD2, EHF, EIF2D, EIF3E, EIF5, ELAVL1, ELF4, ELK3, ELMO1, ELOVL6, EMC6, EMC8,
EMID1, EMILIN1, ENDOD1, ENDOU, ENG, ENSA, EPB41L2, EPB41L3, EPHA1, EPHA4, EPHB4, EPS8, EPS8L1, EPS8L2, ERAP1, ERBB3, ERG, ERH, ERMP1, ESRP2, ESYT1, ETV5, EVA1B, EVPL, EYA2,
EZR, F12, F2R, F8A3, FADD, FAM153A, FAM162A, FAM171A1, FAM174B, FAM182B, FAM50A, FAT2, FBXL14, FBXL7, FCAR, FCGR2C, FCGRT, FCHSD2, FERMT2, FEZ1, FEZ2, FGB, FGFR2, FGL2, FHIT,
FHL3, FHOD1, FIBP, FKBP1A, FKBP9P1, FLNA, FLOT1, FLRT2, FLT4, FN1, FNDC3A, FOSL2, FOXA2, FOXRED2, FRG1BP, FSCN1, FUBP1, FUT2, FUT3, FXYD3, FXYD5, FXYD6, FYN, FZD4, GABBR2,
GAD1, GAD2, GADD45GIP1, GALNT10, GALNT3, GARRE1, GBF1, GBP1, GCAT, GCH1, GDF11, GDF5, GDI1, GDPD2, GDPD5, GGA1, GIMAP4, GIMAP5, GIMAP6, GJA4, GJB3, GLA, GLB1, GLG1, GLI3,
GLT8D1, GMFG, GNAI2, GNAQ, GNB1, GNG10, GNG11, GNS, GOLM1, GPD2, GPM6B, GPR37, GPR87, GPRC5B, GPSM2, GPX1P1, GPX5, GRB10, GRIP1, GRK5, GSDMD, GSTO1, GSTT4, GTF2IRD1, GTF3A,
GUCY1A1, GUCY1B1, GUSB, GYG1, GYPC, GZMA, H1-0, H2AC25, HAND1, HCLS1, HEG1, HELZ, HEXA, HEXB, HEY1, HGD, HHEX, HIP1R, HLA-A, HLA-B, HLA-C, HLA-E, HLA-F, HLA-G, HLX,
HOMER2, HOMER3, HOXB7, HOXC11, HOXD4, HPCAL1, HPGD, HPX, HR, HSD17B11, HSPA4L, HSPG2, HTR3B, HTRA1, HYAL1, HYOU1, ICAM2, IFFO1, IFI16, IFI35, IFITM1, IFITM2, IFITM3, IFT20, IGF1,
IGFBP7, IGSF3, IL10RB, IL17RC, IL19, IL1RN, IL20RA, IL22RA1, IL2RG, IL32, IL6ST, IMPA2, INAVA, INCENP, INHBB, INPP5D, INPP5J, INSR, IP6K1, IQGAP2, IQSEC1, IRAK1, IRF6, IRX5, ISG15,
ISG20, ITGA5, ITGA9, ITGB1, ITPKB, ITSN1, JAK1, JAM3, JCAD, JPT2, KANK2, KANK3, KBTBD11, KCNIP1, KCNJ12, KCNJ13, KCNJ8, KCTD12, KDELR2, KDR, KIF1A, KLF4, KLF5, KLF8, KLHL2,
KLHL3, KLHL9, KLK11, KLK3, KPNA2, KPNB1, KRT10, KRT23, KRT36, LAIR1, LAMA3, LAMA4, LAMB1, LAMB2, LAMC1, LANCL1, LAP3, LAPTM5, LARP4B, LASP1, LBR, LCP2, LDAF1, LDB2, LDHB,
LEPROT, LEPROTL1, LGALS1, LGALS7B, LGALS9, LGMN, LHFPL2, LHFPL6, LIAS, LIMD1, LIMS3, LIN37, LINC00574, LMO2, LOXL2, LPGAT1, LRRC1, LRRC8B, LRRC8E, LSAMP, LSM2, LTBP1, LXN, LY96, LYN,
LYVE1, LYZ, LZTS1, MAB21L4, MACROH2A2, MAGED1, MAGED2, MAGT1, MAN2A1, MAOA, MAP1B, MAP1S, MAP3K11, MAP3K7CL, MAP3K9, MAP4K4, MAP7, MAPK1IP1L, MAPKAPK2, MARCKSL1, MASP1, MAX, MC3R, MCAM, MCC,
MCCC2, MCFD2, MCM5, MCM6, MDK, MECOM, MED15, MEF2C, MEGF9, MEIS1, METRN, METTL13, MFAP3, MGAT1, MGAT2, MGAT5, MGLL, MGRN1, MICAL2, MINDY1, MIR1233-2, MIR671, MLEC, MMP11, MMP9,
MORF4L1, MOXD1, MPDZ, MPG, MPHOSPH6, MPRIP, MPST, MPZL2, MRC1, MRPS22, MSH3, MSN, MSRB2, MTDH, MTERF1, MTHFD2, MTMR1, MTMR6, MXRA7, MYCN, MYH9, MYL12A, MYL6, MYO1B, MYO9B,
MZF1, NAB1, NAGA, NAP1L1, NCK2, NCR2, NEBL, NECAP2, NES, NF1, NFU1, NIBAN1, NID1, NINL, NIPAL2, NKIRAS2, NOD2, NOL3, NOTCH1, NOX4, NPAS2, NPEPPS, NPR1, NPR3, NR1H3,
NR2E3, NR2F1, NR2F2, NREP, NRP1, NT5E, NTAN1, NUCB1, NUP50, OCA2, OCRL, ODAM, OLFM1, OLFML1, OLFML2A, OLFML2B, OLFML3, ONECUT1, OR10J1, OR2F1, OR51E2, ORAI2, OS9, OSBP, OVOL2,
P2RX4, P3H1, PAFAH1B1, PAIP2B, PAK2, PAK5, PAK6, PALM2AKAP2, PAM, PARD3, PARK7, PARP1, PARVB, PAWR, PAX4, PAX6, PAX8, PBX1, PBXIP1, PCDH12, PCDH17, PCDHA2, PCDHB17P, PCDHGC5, PCSK2,
PCSK6, PDE12, PDE1A, PDE2A, PDE4C, PDGFA, PDGFRB, PDIA4, PDIA5, PDIA6, PDPN, PEA15, PECAM1, PERP, PEX1, PGAP2, PGAP6, PGF, PGLYRP4, PHACTR2, PHF20, PHF24, PHTF2, PIEZO1, PIN1,
PIP4K2A, PIP4K2C, PITPNC1, PKIG, PKN1, PKP3, PLA2G10, PLA2G3, PLA2G4C, PLD3, PLEKHG6, PLEKHO1, PLEKHO2, PLOD1, PLPBP, PLPP2, PLVAP, PLXDC1, PLXNA1, PLXND1, PML, PMM2, PNP, PNPLA4, PNPLA6,
PODXL, POMP, PON3, POPDC2, PPIB, PPIP5K1, PPL, PPM1F, PPP1R13L, PPP1R16B, PPP2R3C, PRAME, PRB3, PRDM11, PRDX4, PRF1, PRKD2, PRLR, PRPS1, PRR13, PRR5, PRSS23, PRSS8, PSG6, PSMB1,
PSMB10, PSMB2, PSMB9, PSMD11, PSMF1, PTGER4, PTK2, PTP4A2, PTP4A3, PTPN18, PTPRB, PTPRE, PTPRF, PTPRM, PTPRN2, PTPRZ1, PXDC1, PXDN, PXMP4, PXN, QKI, R3HCC1, RAB13, RAB25, RAB26,
RAB27A, RAB29, RAB31, RAB38, RAB6A, RABAC1, RAD17, RAI14, RALB, RAMP2, RAMP3, RANGRF, RAP1GDS1, RASAL1, RASGRP3, RASIP1, RASL12, RASSF7, RB1, RBFOX1, RBKS, RBM42, RBMS1, RBPMS, RCN1,
RECQL, RECQL5, REEP1, REX1BD, REXO2, RFTN1, RFXANK, RGL1, RGS16, RGS19, RGS2, RGS3, RGS4, RGSL1, RHBG, RHOBTB1, RHOC, RHOD, RHOG, RIC8A, RIMS3, RIN3, RIPK4, RIPOR1, RNASE1,
RNF115, RNF220, RNF38, RNF39, ROBO4, ROCK2, RPL12P11, RPL21P2, RPLP0, RPN2, RPP25, RPP38, RPS18, RPS27L, RPS6KA2, RRBP1, RSU1, RTL8C, RTN1, RUBCN, S100A14, S100A4, S100A6, S1PR1, SAE1,
SAR1A, SASH1, SAT1, SCAPER, SCCPDH, SCD5, SCEL, SCN10A, SCNN1A, SCRN1, SDC1, SDC3, SEC11A, SEC14L1, SEC61A1, SEC63, SEL1L3, SELENOP, SEMA3C, SEMA4A, SEMA6A, SEPHS2, SEPTIN11, SEPTIN2, SEPTIN6,
SEPTIN9, SERINC3, SERPINB6, SERPINB9, SFPQ, SFXN3, SH2B3, SH3BP5, SHC1, SHC3, SHFL, SHMT2, SIGIRR, SIK1, SKAP2, SKP2, SLA, SLAMF8, SLC11A2, SLC15A1, SLC19A1, SLC19A2, SLC20A1, SLC24A3, SLC25A44,
SLC27A3, SLC2A1, SLC2A3, SLC35D2, SLC35F2, SLC38A7, SLC39A14, SLC43A3, SLC75A1, SLC7A7, SLC9A7, SLCO4A1, SMAD1, SMARCA5, SMO, SMS, SMTN, SNAI2, SNCA, SNORD14E, SNORD36A, SNRPB2, SNURF, SNX10, SNX17,
SNX2, SNX6, SOCS1, SOCS2, SORBS3, SOWAHC, SOX15, SOX18, SP110, SPARC, SPATA20, SPCS3, SPG21, SPHK1, SPINT1, SPINT2, SPON2, SPOP, SPRR3, SPRY1, SPTBN1, SPTBN2, SRD5A1, SRGAP3, SRI,
SRPK2, SRPRB, SSH1, SSH3, SSR1, SSR2, SSX3, ST14, ST6GALNAC2, STAB1, STAP2, STARD13, STARD5, STAT1, STAT5B, STAU1, STK10, STK32B, STK4, STOM, STS, SUCLG2, SV2B, SYNE3, SYNPO,
TACC1, TACC3, TACSTD2, TAGLN2, TAL1, TAOK2, TAPBP, TBC1D1, TBC1D13, TBC1D15, TBC1D2B, TBC1D9, TBC1D9B, TBCB, TBCD, TBX2, TBX5, TCF4, TCF7L1, TCIRG1, TEAD3, TECPR2, TEDC2, TESK2, TFAP2A,
TFAP2C, TFDP2, TFF1, TFPI, TGFA, TGFB1, TGFB1I1, TGFB3, TGFBR2, TGM5, TGOLN2, THEMIS2, THOC5, THSD7A, THUMPD2, TIAM1, TIE1, TIMP1, TIMP3, TIPARP, TLL2, TLR2, TM4SF1, TMED9, TMEM106C,
TMEM109, TMEM127, TMEM140, TMEM204, TMEM222, TMEM39B, TMEM94, TMPRSS11E, TMSB10, TMSB4X, TMX4, TNFRSF1A, TNFRSF4, TNFRSF6B, TNFSF10, TNIP2, TNPO1, TNS2, TNS3, TNS4, TOB1, TOM1L1, TP53I11, TP53I3, TP63,
TPD52, TPD52L1, TPD52L2, TPP1, TRAK2, TRAM1, TRAM2, TRIB2, TRIM25, TRIM27, TRIM29, TRIM38, TRIM44, TRIO, TRIOBP, TRPV2, TSN, TSNAX, TSPAN15, TSPAN4, TTC39A, TTLL12, TUBA1A, TUBA1B, TUBA3C,
TXLNG, TYRO3, UBE2L6, UBE2Z, UGCG, UGT1A1, UROD, USP11, USP22, UST, UXS1, VAMP5, VASH1, VCAM1, VCAN, VDR, VGLL4, VIM, VIPAS39, VKORC1, VOPP1, VPS13D, VPS35L, VPS37B, VSNL1,
WARS1, WDR48, WDR91, WEE1, WIPF1, WNT5B, WNT7B, WWC1, WWC3, WWTR1, XPNPEP1, YIF1A, YIPF3, ZBTB43, ZCCHC10, ZDHHC14, ZEB1, ZFHX3, ZFYVE16, ZNF117, ZNF165, ZNF185, ZNF22, ZNF287, ZNF532,
ZNF771, ZPBP, ZPR1, ZYX
